# positive regulation of MAPK cascade

Organism: Mus musculus
Source: Gene Ontology annotations
Aspect: biological process
Evidence codes: IBA biological aspect of ancestor; IDA direct assay; IEA electronic annotation; IGI genetic interaction; IMP mutant phenotype; IPI physical interaction; ISO sequence orthology; ISS sequence or structural similarity

Any process that activates or increases the frequency, rate or extent of signal transduction mediated by the MAPK cascade.

Genes annotated directly (109):
- Ar (androgen receptor): acts upstream of or within, IMP (positively regulates MAPK cascade) PMID:14676301
- Lamtor1 (late endosomal/lysosomal adaptor, MAPK and MTOR activator 1): involved in, IMP PMID:19177150; IEA; IBA
- Tnf (tumor necrosis factor): acts upstream of, ISO | involved in, IEA; ISO
- Dhx33 (DEAH-box helicase 33): involved in, IMP PMID:24037184
- Muc20 (mucin 20): acts upstream of or within, IPI with PR:P16056 PMID:15314156
- Iqgap3 (IQ motif containing GTPase activating protein 3): acts upstream of or within, IMP (occurs in mammary gland epithelial cell; has input Mapk1) PMID:18604197
- Crkl (Crk like proto-oncogene, adaptor protein): acts upstream of or within, IDA PMID:19307307
- Psap (prosaposin): involved in, IDA PMID:23690594
- Fgfr3 (fibroblast growth factor receptor 3): acts upstream of or within, IMP (positively regulates MAPK cascade) PMID:11290300; IDA (occurs in chondrocyte) PMID:14699054; ISO | involved in, ISS; IBA; ISO
- Map2k6 (mitogen-activated protein kinase kinase 6): acts upstream of or within, IMP PMID:11593045; IDA PMID:15767678; IGI with Map2k3 PMID:15767678; IGI with Spag9 PMID:15767678 | involved in, IEA
- Egfr (epidermal growth factor receptor): involved in, IBA; ISO; IEA
- F2r (coagulation factor II thrombin receptor): involved in, ISS; ISO; IEA
- Agt (angiotensinogen): acts upstream of or within, IMP (positively regulates MAPK cascade) PMID:9196031
- Prok1 (prokineticin 1): acts upstream of or within, IDA PMID:12746324
- Cartpt (CART prepropeptide): acts upstream of, IDA PMID:15908120; ISO | involved in, IEA; ISO
- Nox1 (NADPH oxidase 1): acts upstream of or within, IMP (positively regulates MAPK cascade) PMID:19661248
- Il11 (interleukin 11): acts upstream of or within, ISO | involved in, IBA
- Lpar1 (lysophosphatidic acid receptor 1): acts upstream of or within, IDA PMID:15755723 | involved in, IDA PMID:11040035; IEA
- Cdk10 (cyclin dependent kinase 10): acts upstream of or within, IGI with Ccnq PMID:24218572
- P2rx7 (purinergic receptor P2X, ligand-gated ion channel, 7): acts upstream of or within, IMP (positively regulates MAPK cascade) PMID:15937334
- Cdc42 (cell division cycle 42): acts upstream of or within, IDA PMID:19244314
- Gpr37l1 (G protein-coupled receptor 37-like 1): involved in, IGI with Gpr37 PMID:23690594; IBA; IEA; ISO
- Pde6g (phosphodiesterase 6G, cGMP-specific, rod, gamma): acts upstream of or within, IDA PMID:11502744
- Clec7a (C-type lectin domain family 7, member a): involved in, IMP (occurs in dendritic cell; has input Jun; part of response to yeast) PMID:19136564
- Tbx1 (T-box 1): involved in, IMP PMID:20807544
- Shc1 (src homology 2 domain-containing transforming protein C1): acts upstream of or within, IMP PMID:10809671 | involved in, ISS; ISO; IEA
- Sod1 (superoxide dismutase 1, soluble): acts upstream of or within, IDA PMID:12223545
- Sorbs3 (sorbin and SH3 domain containing 3): acts upstream of or within, IMP (positively regulates MAPK cascade) PMID:15836771; IDA PMID:15836771
- Ctnnb1 (catenin beta 1): acts upstream of or within, IGI with Apc (positively regulates MAPK cascade) PMID:16478791
- Adam8 (a disintegrin and metallopeptidase domain 8): involved in, IDA (part of positive regulation of innate immune response) PMID:20683884
- Plcg2 (phospholipase C, gamma 2): involved in, IMP (occurs in macrophage; part of stimulatory C-type lectin receptor signaling pathway) PMID:19136564; IMP (occurs in macrophage; part of stimulatory C-type lectin receptor signaling pathway) PMID:22041900
- Cdh2 (cadherin 2): acts upstream of or within, IGI with Bnip2 PMID:20160094; IGI with Spag9 PMID:20160094; IGI with Cdon PMID:20160094
- Fgf2 (fibroblast growth factor 2): acts upstream of or within, IDA PMID:16339969 | involved in, IBA; IEA; ISO
- Hgf (hepatocyte growth factor): acts upstream of or within, IDA PMID:15314156 | involved in, IEA; ISO
- Tab1 (TGF-beta activated kinase 1/MAP3K7 binding protein 1): acts upstream of or within, IMP (has input Map3k7) PMID:12464436
- Traf7 (TNF receptor-associated factor 7): acts upstream of or within, ISO PMID:15001576 | involved in, ISS; IBA; ISO
- Nenf (neuron derived neurotrophic factor): acts upstream of or within, IDA (positively regulates MAPK cascade) PMID:15605373
- Igf2 (insulin-like growth factor 2): involved in, IBA; IEA; ISO
- Syk (spleen tyrosine kinase): acts upstream of or within, IDA PMID:8626447; IMP (occurs in mast cell) PMID:9000133
- Map2k1 (mitogen-activated protein kinase kinase 1): acts upstream of or within, IMP PMID:15896720 | involved in, ISO; IEA
- Erbb2 (erb-b2 receptor tyrosine kinase 2): involved in, IBA; ISO; IEA
- Nkd1 (naked cuticle 1): involved in, IDA (part of positive regulation of non-canonical Wnt signaling pathway) PMID:11274398
- Map3k5 (mitogen-activated protein kinase kinase kinase 5): acts upstream of or within, IDA PMID:15767678
- Map2k3 (mitogen-activated protein kinase kinase 3): acts upstream of or within, IDA PMID:15767678; IGI with Map2k6 PMID:15767678; IGI with Spag9 PMID:15767678 | involved in, IEA
- Insr (insulin receptor): acts upstream of, ISO | involved in, IBA; IEA; ISO
- Efna1 (ephrin A1): acts upstream of or within, IDA (occurs in CNS neuron (sensu Vertebrata); occurs in forebrain) PMID:15145949
- Igf1r (insulin-like growth factor I receptor): acts upstream of or within, IMP (positively regulates MAPK cascade) PMID:18451178 | involved in, IBA
- Gdf15 (growth differentiation factor 15): involved in, IMP PMID:28953886; ISS; IEA; ISO
- Ptprc (protein tyrosine phosphatase receptor type C): acts upstream of or within, IMP (positively regulates MAPK cascade) PMID:9254656 | involved in, IGI with Ptprj PMID:18249142
- Fgf10 (fibroblast growth factor 10): involved in, IBA; IEA; ISO
- Gadd45b (growth arrest and DNA-damage-inducible 45 beta): acts upstream of or within, IDA PMID:12213961
- Egf (epidermal growth factor): acts upstream of or within, IDA PMID:16339969; IDA PMID:9030684 | involved in, ISS; IBA; IEA; ISO
- Grm1 (glutamate receptor, metabotropic 1): involved in, IDA PMID:11356865
- Laptm5 (lysosomal-associated protein transmembrane 5): involved in, IMP (happens during toll-like receptor 4 signaling pathway; occurs in macrophage) PMID:22733818
- Irak1 (interleukin-1 receptor-associated kinase 1): involved in, IMP PMID:17379480
- Flt4 (FMS-like tyrosine kinase 4): involved in, IBA; IEA; ISO
- Fgf9 (fibroblast growth factor 9): acts upstream of or within, ISO | involved in, IBA
- Prdx2 (peroxiredoxin 2): acts upstream of or within, IMP PMID:17325201
- Il1b (interleukin 1 beta): acts upstream of, ISO | involved in, ISO
- Lamtor3 (late endosomal/lysosomal adaptor, MAPK and MTOR activator 3): acts upstream of or within, IDA PMID:15263099
- Lpar3 (lysophosphatidic acid receptor 3): acts upstream of or within, IDA PMID:15755723 | involved in, IEA
- Gper1 (G protein-coupled estrogen receptor 1): involved in, IDA PMID:23871778
- Avpi1 (arginine vasopressin-induced 1): acts upstream of or within, IDA PMID:12356727 | involved in, IBA
- Ndst1 (N-deacetylase/N-sulfotransferase (heparan glucosaminyl) 1): acts upstream of or within, IMP (occurs in fibroblast; occurs in head mesenchyme) PMID:16020517
- Igfbp4 (insulin-like growth factor binding protein 4): acts upstream of or within, IGI with Igfbp3 (positively regulates MAPK cascade) PMID:16675541; IGI with Igfbp5 (positively regulates MAPK cascade) PMID:16675541
- Pde6h (phosphodiesterase 6H, cGMP-specific, cone, gamma): acts upstream of or within, IDA PMID:11502744
- Bnip2 (BCL2/adenovirus E1B interacting protein 2): acts upstream of or within, IMP PMID:19244314; IGI with Spag9 PMID:20160094; IGI with Cdon PMID:20160094; IGI with Cdh2 PMID:20160094
- Spag9 (sperm associated antigen 9): acts upstream of or within, IDA PMID:15767678; IGI with Map2k3 PMID:15767678; IGI with Map2k6 PMID:15767678; IGI with Bnip2 PMID:20004020; 2 more | involved in, IEA
- Dusp19 (dual specificity phosphatase 19): involved in, IDA PMID:11959862
- Cd84 (CD84 antigen): involved in, IDA PMID:20628063
- Ighm (immunoglobulin heavy constant mu): acts upstream of or within, IDA PMID:8626447; IDA (positively regulates MAPK cascade) PMID:9254656; IDA (occurs in B cell) PMID:9254656
- Ptprj (protein tyrosine phosphatase receptor type J): involved in, IGI with Ptprc PMID:18249142
- Dok5 (docking protein 5): acts upstream of or within, IDA PMID:11470823
- Bcar3 (breast cancer anti-estrogen resistance 3): involved in, ISS; IBA; IEA; ISO
- Epgn (epithelial mitogen): acts upstream of, IDA (occurs in epithelial cell; part of positive regulation of epithelial cell proliferation; part of cell surface receptor signaling pathway) PMID:11278323 | involved in, ISS; IEA; ISO
- Rock2 (Rho-associated coiled-coil containing protein kinase 2): involved in, IMP PMID:28679962
- Lep (leptin): involved in, IDA PMID:16825198; ISO; IEA
- Gfral (GDNF family receptor alpha like): involved in, IMP PMID:28953886; ISS; IEA; ISO
- Ccnq (cyclin Q): acts upstream of or within, IGI with Cdk10 PMID:24218572
- Adra1a (adrenergic receptor, alpha 1a): acts upstream of or within, IGI with Adra1b (positively regulates MAPK cascade) PMID:12782680 | involved in, IEA; ISO
- Bank1 (B cell scaffold protein with ankyrin repeats 1): acts upstream of or within, IMP (positively regulates MAPK cascade) PMID:24227780
- Mos (Mos proto-oncogene, serine/threonine kinase): involved in, IMP (happens during female meiotic nuclear division; has input Mapk3; has input Mapk1) PMID:8631259; IMP (happens during female meiotic nuclear division) PMID:8692939; IBA
- C1qtnf1 (C1q and tumor necrosis factor related protein 1): acts upstream of or within, IDA PMID:18783346
- Frs2 (fibroblast growth factor receptor substrate 2): acts upstream of or within, IMP (occurs in eye) PMID:15569927; IMP (occurs in ectodermal cell; occurs in extraembryonic ectoderm) PMID:15870281; IMP (occurs in extraembryonic cell; occurs in extraembryonic ectoderm) PMID:15870281; IMP (occurs in prostate gland) PMID:18184727
- Rit2 (Ras-like without CAAX 2): involved in, ISS; ISO; IEA
- Dok4 (docking protein 4): acts upstream of or within, IDA PMID:11470823
- Inava (innate immunity activator): involved in, ISS; IEA
- Rasgrf1 (RAS protein-specific guanine nucleotide-releasing factor 1): involved in, IDA PMID:17135267
- Tgfa (transforming growth factor alpha): acts upstream of, ISS; ISO
- Epha8 (Eph receptor A8): involved in, IDA PMID:15782114
- Ksr2 (kinase suppressor of ras 2): acts upstream of or within, IDA PMID:19560418 | involved in, IEA
- Mydgf (myeloid derived growth factor): involved in, IDA PMID:25581518
- Il6 (interleukin 6): acts upstream of or within, ISO | involved in, ISO
- Gab1 (growth factor receptor bound protein 2-associated protein 1): acts upstream of or within, IMP (positively regulates MAPK cascade) PMID:10779359; IDA PMID:11940581
- C1qtnf2 (C1q and tumor necrosis factor related protein 2): acts upstream of or within, IDA PMID:15231994
- Cdon (cell adhesion associated, oncogene regulated): acts upstream of or within, IMP PMID:19244314; IGI with Bnip2 PMID:20160094; IGI with Spag9 PMID:20160094; IGI with Cdh2 PMID:20160094
- Ksr1 (kinase suppressor of ras 1): acts upstream of or within, IDA PMID:19560418 | involved in, IMP PMID:10409742; IMP PMID:21102438; IMP PMID:21441104; IEA; 1 more
- Igfbp3 (insulin-like growth factor binding protein 3): acts upstream of or within, IGI with Igfbp4 (positively regulates MAPK cascade) PMID:16675541; IGI with Igfbp5 (positively regulates MAPK cascade) PMID:16675541
- Met (met proto-oncogene, receptor tyrosine kinase): acts upstream of or within, IPI with Muc20 PMID:15314156
- Cspg4 (chondroitin sulfate proteoglycan 4): acts upstream of or within, IMP PMID:10036240
- Gadd45g (growth arrest and DNA-damage-inducible 45 gamma): acts upstream of or within, IDA PMID:12213961 | involved in, IEA
- Mef2c (myocyte enhancer factor 2C): involved in, ISS (occurs in CA1 field of hippocampus; part of response to ischemia); ISO
- Nod2 (nucleotide-binding oligomerization domain containing 2): acts upstream of or within, IMP (positively regulates MAPK cascade) PMID:15692051 | involved in, IDA (part of positive regulation of innate immune response) PMID:21156799
- Lpar2 (lysophosphatidic acid receptor 2): acts upstream of or within, IDA PMID:15755723 | involved in, IEA
- Igf1 (insulin-like growth factor 1): involved in, ISS; ISO; IEA
- Cd36 (CD36 molecule): acts upstream of or within, IMP (positively regulates MAPK cascade) PMID:15690042
- Lamtor2 (late endosomal/lysosomal adaptor, MAPK and MTOR activator 2): acts upstream of or within, IDA PMID:15263099
- Prkce (protein kinase C, epsilon): acts upstream of or within, IMP PMID:11696589; IDA (positively regulates MAPK cascade) PMID:11884367
- Gpr37 (G protein-coupled receptor 37): involved in, IMP PMID:23690594; IBA; IEA; ISO

Genes annotated directly: involved in, ISS; ISO (6):
- Ryk (receptor-like tyrosine kinase)
- Adrb3 (adrenergic receptor, beta 3)
- Adra1b (adrenergic receptor, alpha 1b)
- Ntrk2 (neurotrophic tyrosine kinase, receptor, type 2)
- Pdgfb (platelet derived growth factor subunit B)
- Ppia (peptidylprolyl isomerase A)

Genes annotated directly: involved in, IEA; ISO (29):
Adra2a, Adra2c, Avpr1b, Bmp2, Cd40, Cx3cl1, Drd4, Edn1, Edn3, Erp29, Hmgb1, Hras, Il1rap, Iqgap1, Jcad, Kit, Lat, Lrrk2, Map4k1, Pecam1, Rock1, Slco3a1, Taok2, Tgfb1, Thpo,
Tnfsf11, Wnt4, Wnt5a, Zfp622

Genes annotated directly: involved in, ISS; IEA; ISO (14):
Adrb2, Alox12b, Cd81, Dab2ip, Eif2ak2, Ghrl, Gsdme, Igfbp6, Kdr, Pdgfa, Ret, Tlr9, Vegfa, Wwc1

Genes annotated directly: acts upstream of or within, ISO (9):
Cd3e, Il34, Itpripl1, Lck, Lif, Nck1, Osm, Peli2, Zap70

Genes annotated directly: involved in, IBA (18):
Akap13 Erbb3 Erbb4 Fgf1 Fgf15 Fgf16 Fgf17 Fgf18 Fgf20 Fgf21 Fgf22 Fgf23 Fgf3 Fgf4 Fgf5 Fgf6 Fgf7 Fgf8

Genes annotated directly: involved in, ISO (34):
Adra2b, App, Arrb1, Cd4, Cntf, Fzd7, Grm4, Grm5, Il1r1, Il6ra, Ilk, Ins1, Ins2, Kiss1, Kiss1r, Lepr, Lilra5, Lyn, Madd, Map3k1, Ngfr, Nmnat1, Ntsr2, Prkcd, Robo1,
Tgfb3, Timp2, Tlr2, Trim12c, Trim30a, Trim30c, Trim30d, Trim5, Trp73

Genes annotated directly: acts upstream of, ISO (5):
Adam9 Ghr Ntf3 Ntrk3 Thbs1

Genes annotated directly: involved in, ISO; IEA (7):
- Cd74 (CD74 antigen (invariant polypeptide of major histocompatibility complex, class II antigen-associated))
- Jak2 (Janus kinase 2)
- Itga1 (integrin alpha 1)
- Adora1 (adenosine A1 receptor)
- Sox2 (SRY (sex determining region Y)-box 2)
- Cav2 (caveolin 2)
- Map3k7 (mitogen-activated protein kinase kinase kinase 7)

Genes annotated directly: involved in, IEA (4):
- Ager (advanced glycosylation end product-specific receptor)
- Mapk8ip3 (mitogen-activated protein kinase 8 interacting protein 3)
- Raf1 (Raf1 proto-oncogene, serine/threonine kinase)
- Chrna7 (cholinergic receptor, nicotinic, alpha polypeptide 7)

Genes annotated directly: involved in, IBA; ISO (4):
Fgfr1, Fgfr2, Flt1, Tek

Shown not to apply (1):
Phb2

Further genes annotated to more specific terms (299):
Abca7, Abl1, Abl2, Ackr3, Acta2, Adam17, Adcyap1, Adora2a, Ajuba, Akap12, Alkal1, Alkal2, Alox15, Angpt1, Apela, Apoe, Arhgap8, Arhgef5, Arl6ip5, Arrb2, Atp6v0c, Axin1, Birc7, Bmp4, Bmper,
Braf, C1qtnf3, C3, C5ar1, Calcr, Camk2d, Card9, Casr, Cavin3, Ccdc88c, Ccl19, Ccl21a, Ccl21b, Ccl3, Ccn2, Ccr1, Ccr1l1, Ccr2, Ccr7, Cd27, Cd44, Ceacam1, Cflar, Chi3l1, Cib1,
Cmtm7, Cracr2a, Crhr2, Cripto, Crk, Csf1r, Csk, Cxcl12, Cxcl17, Cxcr4, Cysltr2, Dab2, Dcc, Ddr2, Dennd2b, Dixdc1, Dkk1, Dnajc27, Drd2, Dsc2, Dstyk, Dusp15, Dusp22, Dvl2, Dvl3,
Eda2r, Edar, Ednra, Epha4, Epo, Epor, Ern1, Ern2, Esr1, Esr2, Ezh2, F2rl1, Fbxw7, Fcer1a, Fcgr2b, Fermt2, Ffar4, Fga, Fgb, Fgd2, Fgd4, Fgfbp3, Fgfr4, Fgg, Fpr2,
Fpr3, Fshr, Fzd10, Fzd4, Fzd5, Fzd8, Gadd45a, Garem1, Gas6, Gcg, Gcnt2, Gdf6, Glipr2, Gnai2, Gpbar1, Gpnmb, Gpr183, Gpr39, Gpr55, Grk2, Gsn, Hand2, Havcr2, Hcrtr1, Hipk2,
Hmgcr, Htr2a, Htr2b, Htr2c, Iapp, Icam1, Ighe, Il1a, Il1rn, Il3, Inhba, Itgb3, Jun, Kcnn4, Kitl, Kl, Klb, Klhdc10, Kras, Lmnb1, Lrp1, Ltbr, Maged1, Magi3, Map2k4,
Map2k7, Map3k10, Map3k11, Map3k12, Map3k3, Map3k4, Map4k2, Map4k4, Mapk3, Mapk8ip1, Mapk8ip2, Mapkbp1, Marco, Mbip, Mc5r, Mfhas1, Mid1, Mif, Mink1, Mst1r, Mt3, Mturn, Myd88, Myh9, Myoc,
Naip1, Naip2, Naip5, Naip6, Naip7, Nampt, Ndrg4, Necab2, Nek10, Nelfe, Ngf, Nod1, Nodal, Notch1, Notch2, Nox4, Npnt, Nps, Npsr1, Nptn, Npy, Npy5r, Nqo2, Nr2c2, Nrg1,
Nrk, Nrp1, Nrxn1, Ntrk1, Oprk1, Oprm1, Or2at4, P2ry1, P2ry6, Pdcd10, Pde8a, Pde8b, Pdgfc, Pdgfd, Pdgfra, Pdgfrb, Phb1, Phb2, Pik3cg, Pik3r5, Pik3r6, Pja2, Pla2g5, Plcb1, Prkca,
Prkcz, Prkd2, Prxl2c, Psen1, Pten, Ptger2, Ptger4, Ptk2b, Ptpn1, Ptpn11, Ptpn22, Pycard, Ramp3, Rap1a, Rap1b, Rapgef1, Rapgef2, Rara, Rasgrp1, Rassf2, Rb1cc1, Rell1, Rell2, Ripk1, Ripk2,
Rnf13, Ror2, Sash1, Scimp, Sema4c, Sema7a, Serpinf2, Sh3rf1, Sh3rf2, Sh3rf3, Slamf1, Slc30a10, Sphk1, Spi1, Spry2, Src, Sstr4, Stk25, Stk3, Stk39, Taok1, Taok3, Tff2, Tgfb2, Tiam1,
Tirap, Tlr3, Tlr4, Tlr6, Tnfaip8l3, Tnfrsf11a, Tnfrsf19, Tnik, Tpbg, Tpd52l1, Traf2, Traf4, Traf6, Trem2, Trpv4, Unc5cl, Vangl2, Vegfb, Wnt16, Wnt7a, Wnt7b, Xiap, Zc3h12a, Zeb2

Identifier: GO:0043410
Synonyms: positive regulation of MAP kinase cascade; positive regulation of MAP kinase kinase kinase cascade; positive regulation of MAPKKK cascade; positive regulation of mitogen activated protein kinase kinase kinase cascade; positive regulation of mitogen-activated protein kinase cascade; positive regulation of mitogen-activated protein kinase kinase kinase cascade
Parent terms: is a regulation of MAPK cascade; is a positive regulation of intracellular signal transduction
Regulates: positively regulates MAPK cascade
Child terms with annotated genes: positive regulation of stress-activated MAPK cascade (25); positive regulation of MAP kinase activity (73); positive regulation of JNK cascade (117); positive regulation of ERK1 and ERK2 cascade (222); positive regulation of ERK5 cascade (2); positive regulation of MAPKKK cascade by fibroblast growth factor receptor signaling pathway (6); positive regulation of p38MAPK cascade (31)
